Organism: Mus musculus
Source: CellMarker 2.0
Tissue: Spleen
Condition: normal

Marker genes (4):
- Cd160 (CD160 antigen): experiment (PMID 33495472)
- CD8: experiment (PMID 34435359)
- Entpd1 (ectonucleoside triphosphate diphosphohydrolase 1): experiment (PMID 33495472)
- Pdcd1 (programmed cell death 1): experiment (PMID 33495472)

Cell type: CD8+ T cell, Spleen
Cell Ontology: CL:0000625
Papers: Tailoring the resolution of single-cell RNA sequencing for primary cytotoxic T cell. Nature communications 2021 (PMID 33495472) | LncRNA00492 is required for marginal zone B-cell development. Immunology 2021 (PMID 34435359)
